Gene set: Lung-smooth Muscle Cell
Species: Homo sapiens
Database: Enrichr library Tabula Sapiens
Set type: marker genes of a cell type
Resource: https://tabula-sapiens-portal.ds.czbiohub.org/

Genes (100):
RPS14, MT2A, RPS27A, RPS28, ZFP36, FOS, GAPDH, H3-3B, IFITM3, RPS5, TPM2, RPL35A, MT-ATP6, FTH1, RPS16, RPS8, UBA52, FOSB, RPL8, TAGLN, RPS6, MT-CYB, JUN, FTL, RPL3,
RPS11, RPL19, RPL41, RPLP1, MT-ND2, RPL9, MGP, RPS24, RPLP0, RPL18, RPL28, IER2, MT-ND3, RPS15A, EIF1, RPL37, RPL15, HSP90AA1, TIMP1, MT-ND4, VIM, RPS9, RPL12, S100A6, MT-CO1,
C11orf96, RPLP2, EEF1A1, RPS13, RPL32, B2M, ACTG1, MT-CO3, TPT1, RPS7, RPS27, RPL14, RPL34, MT-ND1, RPS18, RPS23, RPL21, ACTA2, RPS19, RPL11, RPL6, RPS3, RPL29, HSP90AB1, PTMA,
MT-CO2, RPL30, RPL37A, CALD1, CST3, RPS29, TIMP3, FAU, CD63, RPL39, RPS2, IGFBP7, RPL13A, RPL35, RPL23A, RPL7A, THBS1, MYL6, RPL36, RPS15, MYL9, TMSB10, LGALS1, RPL18A, TMSB4X
